Organism: Rattus norvegicus
Source: miEAA, GO Annotations indirect mature

microRNAs (3):
rno-miR-146a-5p, rno-miR-29a-3p, rno-miR-378a-3p

microRNA set: neural crest cell differentiation (GO:0014033)
